mitosis
Homo sapiens, Harmonizome dataset Phosphosite Textmining Biological Term Annotations

A cell cycle process comprising the steps by which the nucleus of a eukaryotic cell divides; the process involves condensation of chromosomal DNA into a highly compacted form. Canonically, mitosis produces two daughter nuclei whose chromosome complement is identical to that of the mother cell. (Gene Ontology, GO_0007067)

Set type: biological term
Association: protein-biological term associations by occurrence of biological term in abstracts of publications describing phosphosite on protein
Measurement: association by text-mining

Genes (402):
ABI1, ABL1, ACACA, ADD1, ADD2, AKAP1, AKT1, AKT3, AMPH, ANAPC1, ANXA2, APC, APP, ARHGEF2, ARPC1B, ATF2, ATM, ATR, AURKA, AURKAIP1, AURKB, AURKC, AXIN1, BAD, BANF1,
BARD1, BCL2, BCL2L1, BCL2L11, BIRC5, BLM, BORA, BRAF, BRCA1, BRCA2, BRF1, BRIP1, BTG2, BTK, BUB1, BUB1B, BUB3, CALD1, CARM1, CASP2, CASP7, CASP8, CASP9, CAV2, CC2D1A,
CCDC6, CCNB1, CCND1, CCNE1, CDC20, CDC25A, CDC25B, CDC25C, CDC27, CDC6, CDCA2, CDCA5, CDCA8, CDK1, CDK11B, CDK2, CDK5, CDK7, CDKN1A, CDKN1B, CDKN1C, CENPA, CENPE, CENPT, CENPU,
CEP250, CETN2, CFL1, CHEK1, CHEK2, CHMP4C, CHUK, CKAP2, CKAP4, CLASP2, CLIP1, CLSPN, COIL, CPAP, CREB1, CREM, CRYAB, CSF1R, CSF3R, CSNK2A1, CSNK2B, CUEDC2, DAB2, DCP1A, DCTN6,
DDR1, DDX3X, DIAPH2, DLG1, DLGAP5, DNM1L, DNM2, DSN1, DVL2, DYNC1I2, DYNC1LI1, DYNLL1, ECT2, EEF2, EEF2K, EGFR, EIF2AK2, EIF4EBP1, ELK1, EMD, EPB41, EPN1, ERBB2, ERCC6L, ESPL1,
ESR1, ETS1, EZH2, EZR, F11R, FADD, FANCE, FANCG, FANCM, FBXO5, FBXW5, FBXW7, FGFR1, FHIT, FLNA, FOXG1, FOXM1, GAB2, GBF1, GFAP, GIT1, GJA1, GOLGA2, GORASP1, GORASP2,
GPSM2, GRIN1, GSK3B, H1-2, H1-4, H1-5, H2AC13, H2AX, H2BC3, H3-3A, H3-3B, H3C1, H3C2, HDAC4, HDAC5, HDAC9, HDGF, HMGN1, HSF1, HSPB1, IGF1R, IKBKB, IKZF1, IL2RB, ILF3,
INCENP, INSR, IRS1, ITGB1, JUN, JUNB, KAT7, KATNA1, KHDRBS3, KIF11, KIF20B, KIF23, KIF2C, KIZ, KMT2E, KMT5A, KRT18, KRT6C, KRT8, LATS1, LATS2, LBR, LCK, LDLRAP1, LIMK1,
LIMK2, LMNA, LMNB1, LMNB2, LRP1, MACROH2A1, MAD1L1, MAD2L1, MAK, MAP2K1, MAP2K2, MAP2K6, MAP4, MAP9, MAPK1, MAPK14, MAPK3, MAPK6, MAPK7, MAPK8, MAPK9, MAPKAPK2, MAPRE3, MAPT, MARCKS,
MBD3, MCL1, MCM2, MCM3, MCM4, MECOM, MOB1B, MOS, MPLKIP, MTOR, MYBBP1A, MYC, MYCN, MYL12B, MYL9, MYOD1, NBN, NCAPD3, NCAPG, NCAPH, NCOA3, NDC80, NDE1, NDEL1, NEDD1,
NEK11, NEK2, NEK6, NEK7, NEK9, NFATC2, NFKBIA, NHERF1, NIFK, NINL, NONO, NOS3, NPM1, NR3C1, NR4A1, NSFL1C, NSUN2, NUCLEOLIN, NUP210, NUP98, NUSAP1, OCLN, ODF2, OPTN, ORC1,
ORC2, PA2G4, PAK1, PARN, PBK, PCGF6, PCNT, PDGFRB, PHF8, PIK3C2A, PIK3C3, PIN1, PINX1, PIP5K1C, PITPNM1, PKMYT1, PKN1, PLEKHG6, PLK1, PLK4, POLR2A, POU1F1, POU2F1, PPP1CA, PPP1R12A,
PPP1R12C, PPP1R2, PPP2R5D, PRC1, PRDX1, PRKAA1, PRKCE, PRKD1, PRKD3, PRKDC, PSRC1, PTK2, PTK6, PTMA, PTPN1, PTPN2, PTPRA, PTTG1, PTTG2, RAB4A, RACGAP1, RAD17, RAD9A, RAF1, RALA,
RAN, RANGAP1, RASSF1, RB1, RBL2, RCC1, REPS2, RIOK2, RPA2, RPS6, RPS6KB1, RPTOR, RUNX2, SDC4, SF3B1, SGK1, SGO1, SHC1, SHCBP1, SIRT2, SKP2, SLBP, SMAD2, SMAD3, SMC1A,
SMC3, SP1, SPAG5, SPIN1, SPRY2, SQSTM1, SRC, SREBF1, STAG2, STAT3, STIM1, STK3, STK4, STMN1, SUGT1, SVIL, TACC1, TACC3, TERF1, TEX14, TFPT, TINF2, TK1, TLK1, TLX1,
TNKS, TOP1, TOP2A, TOPORS, TP53, TP53BP1, TP73, TRIM28, TRIOBP, TTK, TUBB, UBE2A, UBXN2B, USO1, USP37, VAV3, VCPIP1, VIM, VRK1, WEE1, WEE2, WWC1, XPO1, YAP1, YBX1,
YY1, ZC3HC1
